Organism: Caenorhabditis elegans
Source: Alliance of Genome Resources curated wild-type expression

Genes expressed here (3):
- cki-1 (Cyclin-dependent kinase inhibitor 1): (Nematoda Life Stage, in situ reporter) PMID:17476329
- lin-26 (Transcription factor lin-26): (Nematoda Life Stage, immunohistochemistry) PMID:9671593
- cye-1 (G1/S-specific cyclin-E): (Nematoda Life Stage, in situ reporter) PMID:17476329

Structure: Z1.ap
cell, posterior descendent of Z1.a.
Identifier: WBbt:0007027
Parent terms: is a post-embryonic cell
